Set: filamin
Organism: Homo sapiens
Source: Harmonizome dataset GeneRIF Biological Term Annotations
Set type: biological term
Association: gene-biological term associations from literature-supported statements describing functions of genes
Measurement: association by literature curation

Genes (56):
- PHLDB2 (pleckstrin homology like domain family B member 2)
- WNT5A (Wnt family member 5A)
- CD28 (CD28 molecule)
- WHAMM (WASP homolog associated with actin, golgi membranes and microtubules)
- ARRB2 (arrestin beta 2)
- XIRP1 (xin actin binding repeat containing 1)
- CAPN1 (calpain 1)
- FLNC (filamin C)
- NPHS1 (NPHS1 adhesion molecule, nephrin)
- VIM (vimentin)
- MYOT (myotilin)
- RHOD (ras homolog family member D)
- PRNP (prion protein (Kanno blood group))
- ITGA5 (integrin subunit alpha 5)
- TP73 (tumor protein p73)
- CASR (calcium sensing receptor)
- ITGB2 (integrin subunit beta 2)
- EGF (epidermal growth factor)
- RAPH1 (Ras association (RalGDS/AF-6) and pleckstrin homology domains 1)
- CAV1 (caveolin 1)
- INSR (insulin receptor)
- PRKCA (protein kinase C alpha)
- PAK1 (p21 (RAC1) activated kinase 1)
- FHL2 (four and a half LIM domains 2)
- MAPK8 (mitogen-activated protein kinase 8)
- BAG3 (BAG cochaperone 3)
- FILIP1 (filamin A interacting protein 1)
- ECSCR (endothelial cell surface expressed chemotaxis and apoptosis regulator)
- ITGB7 (integrin subunit beta 7)
- FLNB (filamin B)
- DRD3 (dopamine receptor D3)
- S1PR1 (sphingosine-1-phosphate receptor 1)
- FBLIM1 (filamin binding LIM protein 1)
- PSEN1 (presenilin 1)
- CALM1 (calmodulin 1)
- YWHAQ (tyrosine 3-monooxygenase/tryptophan 5-monooxygenase activation protein theta)
- MAP2K7 (mitogen-activated protein kinase kinase 7)
- INPPL1 (inositol polyphosphate phosphatase like 1)
- SH2B1 (SH2B adaptor protein 1)
- PRKCE (protein kinase C epsilon)
- IGF1 (insulin like growth factor 1)
- ICAM1 (intercellular adhesion molecule 1)
- ITGB1 (integrin subunit beta 1)
- PTPN11 (protein tyrosine phosphatase non-receptor type 11)
- FLNA (filamin A)
- CFTR (CF transmembrane conductance regulator)
- EGFR (epidermal growth factor receptor)
- GP1BA (glycoprotein Ib platelet subunit alpha)
- SSTR2 (somatostatin receptor 2)
- MAP2K4 (mitogen-activated protein kinase kinase 4)
- PRKACG (protein kinase cAMP-activated catalytic subunit gamma)
- KISS1 (KiSS-1 metastasis suppressor)
- CDH1 (cadherin 1)
- CALCR (calcitonin receptor)
- SPHK1 (sphingosine kinase 1)
- KCNMA1 (potassium calcium-activated channel subfamily M alpha 1)
